GO term: toxic metabolite repair
Species: Drosophila melanogaster
Database: Gene Ontology annotations
Description: A cellular process that, through single- or multi-step enzymatic reactions, repairs toxic endogenous compounds, formed as by-products of primary metabolism, by converting them into useful metabolites.
Identifier: GO:0110052
Parent terms: is a metabolite repair; is a cellular detoxification
Aspect: biological process
Evidence codes: IMP mutant phenotype

Genes annotated directly (1):
- D2hgdh (D-2-hydroxyglutaric acid dehydrogenase): involved in, IMP PMID:25398939
